Organism: Homo sapiens
Source: miEAA, GO Annotations indirect mature

microRNAs (5):
hsa-miR-34a-5p, hsa-miR-26b-5p, hsa-miR-26a-5p, hsa-miR-122-5p, hsa-miR-455-3p

microRNA set: alpha-(1->6)-fucosyltransferase activity (GO:0046921)
